GO term: defense response to oomycetes
Species: Arabidopsis thaliana
Database: Gene Ontology annotations
Description: Reactions triggered in response to the presence of oomycetes that act to protect the cell or organism.
Identifier: GO:0002229
Parent terms: is a response to oomycetes; is a defense response
Aspect: biological process
Evidence codes: IBA biological aspect of ancestor; IDA direct assay; IEA electronic annotation; IGI genetic interaction; IMP mutant phenotype

Genes annotated directly (46):
- AT4G02420 (Concanavalin A-like lectin protein kinase family protein): involved in, IMP PMID:25083911; IBA
- PEN3: involved in, IMP PMID:24889055; IMP PMID:26023163
- AT4G10490 (2-oxoglutarate (2OG) and Fe(II)-dependent oxygenase superfamily protein): involved in, IMP PMID:25376907; IEA
- CYP79B3 (cytochrome P450, family 79, subfamily B, polypeptide 3): acts upstream of or within, IGI with CYP79B2 PMID:20230487
- AT3G59740 (Concanavalin A-like lectin protein kinase family protein): involved in, IMP PMID:25083911; IBA
- MKK7 (MAP kinase kinase 7): acts upstream of or within, IMP PMID:17908155
- AT5G42120 (Concanavalin A-like lectin protein kinase family protein): involved in, IMP PMID:25083911; IEA
- WRR4 (Disease resistance protein (TIR-NBS-LRR class)): acts upstream of or within, IMP PMID:20447277; IMP PMID:34181787
- RPH1 (resistance to phytophthora 1): acts upstream of or within, IMP PMID:19170932
- DMR6 (2-oxoglutarate (2OG) and Fe(II)-dependent oxygenase superfamily protein): involved in, IMP PMID:15986928; IMP PMID:18248595; IMP PMID:25376907; IEA
- AT1G58602 (LRR and NB-ARC domains-containing disease resistance protein): involved in, IMP PMID:30407670
- EMB2024 (NagB/RpiA/CoA transferase-like superfamily protein): acts upstream of or within, IMP PMID:19457984
- AT4G10500 (2-oxoglutarate (2OG) and Fe(II)-dependent oxygenase superfamily protein): involved in, IMP PMID:25376907; IEA
- ABCG40 (pleiotropic drug resistance 12): involved in, IMP PMID:26011556
- AT5G10530 (Concanavalin A-like lectin protein kinase family protein): involved in, IMP PMID:25083911; IMP PMID:26011556; IEA
- AT2G29250 (Concanavalin A-like lectin protein kinase family protein): involved in, IMP PMID:25083911; IBA; IEA
- AT3G44670 (Disease resistance protein (TIR-NBS-LRR class) family): acts upstream of or within, IMP PMID:33629456
- LSU2 (response to low sulfur 2): involved in, IMP PMID:21798943
- EDR1 (Protein kinase superfamily protein): involved in, IMP PMID:16565218
- AT1G15530 (Concanavalin A-like lectin protein kinase family protein): involved in, IMP PMID:25083911; IBA; IEA
- AT2G25320 (TRAF-like family protein): acts upstream of or within, IGI with SNC1 PMID:36799433
- AT4G00270 (DNA-binding storekeeper protein-related transcriptional regulator): involved in, IMP PMID:29192025
- AT5G42950 (GYF domain-containing protein): involved in, IMP PMID:28362261; IMP PMID:29073135
- IOS1 (Leucine-rich repeat protein kinase family protein): acts upstream of or within, IMP PMID:21711359
- SARD1 (Calmodulin binding protein-like protein): involved in, IMP PMID:20921422
- CLT2 (CRT (chloroquine-resistance transporter)-like transporter 2): acts upstream of or within, IGI with CLT3, CLT1 PMID:20080670
- CLT3 (CRT (chloroquine-resistance transporter)-like transporter 3): acts upstream of or within, IGI with CLT2, CLT1 PMID:20080670
- BAK1 (BRI1-associated receptor kinase): acts upstream of or within, IMP PMID:17583510
- CBP60G (Cam-binding protein 60-like G): involved in, IMP PMID:20921422
- MKK6 (MAP kinase kinase 6): acts upstream of or within, IGI with MEK1, MKK2 PMID:30185442 | involved in, IEA
- CYP79B2 (cytochrome P450, family 79, subfamily B, polypeptide 2): acts upstream of or within, IGI with CYP79B3 PMID:20230487
- RLP23 (receptor like protein 23): involved in, IMP PMID:27251392
- AT2G43700 (Concanavalin A-like lectin protein kinase family protein): involved in, IMP PMID:25083911; IBA; IEA
- IBS1 (Protein kinase superfamily protein): involved in, IMP PMID:22209872
- MKK2 (MAP kinase kinase 2): acts upstream of or within, IGI with AT5G58950 PMID:34935273 | involved in, IEA
- AT5G55830 (Concanavalin A-like lectin protein kinase family protein): involved in, IMP PMID:25083911; IBA; IEA
- AT5G03140 (Concanavalin A-like lectin protein kinase family protein): involved in, IMP PMID:25083911; IBA; IEA
- WRKY70 (WRKY DNA-binding protein 70): involved in, IMP PMID:17313163
- AT3G55550 (Concanavalin A-like lectin protein kinase family protein): involved in, IMP PMID:25083911; IBA; IEA
- AT5G60270 (Concanavalin A-like lectin protein kinase family protein): involved in, IMP PMID:25083911; IBA
- HLECRK (lectin-receptor kinase): involved in, IMP PMID:25083911; IBA; IEA
- AT3G23550 (MATE efflux family protein): acts upstream of or within, IMP PMID:26744218
- CLT1 (CRT (chloroquine-resistance transporter)-like transporter 1): acts upstream of or within, IGI with CLT2, CLT3 PMID:20080670
- LecRK-I.9 (Concanavalin A-like lectin protein kinase family protein): acts upstream of or within, IMP PMID:21483488 | involved in, IMP PMID:25083911; IDA PMID:26795144; IBA
- AT5G65600 (Concanavalin A-like lectin protein kinase family protein): involved in, IMP PMID:25083911; IMP PMID:26011556; IDA PMID:26795144; IEA
- OCP3 (overexpressor of cationic peroxidase 3): involved in, IMP PMID:20836879

Genes annotated directly: involved in, IBA (24):
AT3G08870, AT3G46760, AT3G45410, AT5G60320, LECRKA4.1, AT5G59270, AT3G53810, AT3G45330, AT3G45430, LECRKA4.3, AT3G45390, AT4G29050, AT3G59750, AT3G45440, LECRKA4.2, AT4G02410, AT4G28350, AT3G59730, AT5G60280, AT3G45420, AT1G70110, AT5G59260, RLK, AT1G70130

Genes annotated directly: involved in, IBA; IEA (5):
AT2G29220, AT2G43690, AT3G53380, AT4G04960, AT5G60310
